# SBC-5

Organism: Homo sapiens
Source: Harmonizome dataset COSMIC Cell Line Gene Mutation Profiles
Set type: cell line
Association: gene-cell line associations by mutation of gene in cell line
Measurement: gene mutation by data aggregation

Genes (636):
ABCA8 ABCC11 ABCG2 ACACA ACHE ACSM2B ACSS3 ACTN2 ADAM18 ADAM2 ADAMDEC1 ADAMTS13 ADAMTS16 ADAMTS3 ADARB1 ADCYAP1 ADGB ADGRA1 ADGRF3 ADORA2A ADRB1 AFG3L2 AHDC1 AK8 AKAP4
ALAD ALDH8A1 ALDOC ALG6 ALK ALMS1 ALPK2 ALS2 ANKFN1 ANKRD11 ANKRD13C ANKRD24 ANKRD26 ANKRD30A ANKRD30B ANKRD36 ANKRD44 ANKS6 ANO4 AP1G1 AP5Z1 APOB AQR ARHGAP24 ARHGAP32
ARID2 ARSH ASAP1 ASAP3 ASB2 ASPM ASXL2 ATAD3C ATF1 ATG4B ATG9A ATL1 ATP10B ATP11A ATP12A ATP2B4 ATP6V0A1 ATXN2L ATXN7L1 AUTS2 B3GNT7 B4GALNT2 BAAT BDP1 BICRAL
BIN2 BIRC6 BIRC7 BIVM BNC1 BRAT1 BRD7 BTAF1 BTN2A1 C6 C8A CA1 CACNA1C CACNB1 CACNB4 CACYBP CADPS CAGE1 CALB2 CAMK2D CAPN11 CASTOR3P CATSPERG CCDC116 CCDC141
CCDC144A CCDC144BP CCDC148 CCDC22 CCNY CD1B CD1E CD5 CDK3 CDYL2 CEACAM5 CELF3 CELF4 CENPF CEP250 CEP85L CETN1 CFAP43 CFAP46 CFB CGA CGNL1 CHD4 CHP2 CIITA
CIT CLCN6 CLSTN1 CLSTN2 CMYA5 CNGB3 CNOT9 CNTFR CNTNAP2 COG1 COL11A1 COL15A1 COL1A2 COL25A1 COL6A1 COL7A1 COL8A1 COL9A1 COL9A2 CPZ CRACD CRB1 CROCC CROT CRYBG1
CSDE1 CSMD1 CSRNP2 CSRNP3 CTNND2 CTSW CUL4B CXCR2 CYFIP2 CYP39A1 DACT1 DDIT4L DDX27 DDX43 DDX47 DIP2C DISP1 DISP2 DLK2 DNAH1 DNAH3 DNAH6 DNAH7 DNAJA3 DNAJC17
DNTT DOCK7 DOK6 DONSON DPP4 DPP9 DPYSL4 DRC1 DRD2 DSG4 DUSP10 DVL1 DYNC1I2 EBF3 EDN1 EGFLAM EHBP1 EIF3E EIF3J EIF4A1 ELAPOR2 ELFN2 ELMOD1 ELMOD2 ELOA2
EML2 ENOPH1 EP300 EPHA3 EPHB1 ERAP1 ERBB2 ESPNL ESYT1 ETV1 EXTL1 FAABTP FAM135A FAM135B FAM182A FAM184A FARSB FAT3 FBP1 FBXO36 FCRL2 FDFT1 FEM1A FGFR2 FGL2
FIBCD1 FKBP9 FLG FLNC FOXI1 FRG2C FRMD3 FSCN3 FSD1 FSIP1 GALNT2 GALNT3 GARRE1 GASK1B GBA1 GIGYF2 GOLGA6D GOLGA8H GPI GPR158 GPR162 GPR179 GPR4 GPR50 GRB10
GREB1 GRIP1 GTF2IRD1 H2AC14 H2BC10 HAO2 HAUS1 HCLS1 HELT HERC2 HERC3 HHAT HIRA HK3 HLA-C HLA-DRB1 HLCS HMGB1 HPR HPS6 HPX HSD17B7 HSPA6 HUS1B ID2
IFNA4 IFT172 IFT46 IGF2R IGSF3 IKZF4 IL12RB2 IL20RB IL36R IMPG2 ISL2 ITGA3 ITGAX ITK JDP2 JMJD1C KARS1 KCNB1 KCNH4 KCNH5 KCNIP4 KCNQ2 KCNRG KCNT2 KEL
KIAA1671 KIF18A KIF5B KLF11 KLHDC8A KLHL23 KLHL30 KLHL6 KPNA2 KRI1 KRT10 KRT27 KRT80 KRT81 KSR2 L3MBTL4 LAMA3 LAMA5 LARGE1 LENG1 LGALS9C LHFPL5 LIF LILRB4 LIMD1
LINGO4 LIPK LLGL2 LMOD1 LNPEP LONRF1 LRFN2 LRFN5 LRRC37B LRRC40 LRRK2 LRRN2 LRRTM3 LTBP1 LTBP4 LYST MAF MALT1 MAMDC4 MAN2B2 MAP2K6 MAP3K21 MAP3K4 MAPK7 MASP2
MAU2 MBD6 MED6 MEFV MEI1 MFSD6 MGAM MMEL1 MOCS1 MRPL20 MRPL27 MRPS10 MSH4 MST1R MTR MUC12 MUC16 MUC4 MUC5AC MUC5B MYB MYBL1 MYBPC2 MYH1 MYH14
MYH4 MYH9 MYO19 MYO1E MYO1G MYO5A MYRIP NBEA NDUFB10 NEB NEK3 NEU2 NEUROG1 NF1 NHSL3 NMI NOC4L NOS3 NPC1L1 NR0B1 NR2E3 NTM NTRK3 NUP153 OPA3
OPLAH OR10T2 OR10Z1 OR2AG1 OR2T10 OR4L1 OR5M3 OR6C76 OR6Y1 OR8I2 OTUD7B PALB2 PALM3 PAPPA PAPPA2 PCDH15 PCDHA4 PCDHB10 PCDHB12 PCDHB18P PCDHB3 PCDHB7 PCDHB8 PCDHGB7 PCOLCE2
PCSK1 PDE4DIP PEX14 PEX5 PHLPP2 PIGX PIK3AP1 PIK3CD PKD1 PKN1 PLCH1 PLEC PLEKHA5 PLXNB2 PNISR POM121L12 POTEC POTED PRAMEF1 PRAMEF2 PRAMEF6 PRB2 PRDM10 PRDM13 PRDM2
PREPL PRKCZ PRR19 PRRC2B PRRX1 PRTG PSD4 PSME4 PTPN12 PTPN13 PTPRB PTPRO PTPRU PUS7L QTMAN RAB21 RAB3GAP1 RANBP9 RASGRP3 RBBP8 RBM19 RBM28 RECQL5 REG3G RELL2
RELN RETSAT RGS14 RGS3 RHOT2 RHPN2 RIPK3 RNF150 RPS23 RRP12 SACK1C SACK1H SALL4 SAMD3 SANBR SCRIB SDK2 SEC24B SEMA6C SENP5 SERPINB9 SERPINF2 SIM1 SKI SLC12A1
SLC12A4 SLC12A6 SLC12A7 SLC17A8 SLC1A7 SLC22A2 SLC22A8 SLC24A1 SLC25A24 SLC25A34 SLC35D1 SLC35E2B SLC35G2 SLC38A2 SLC44A5 SLC45A1 SLCO1B1 SLCO1C1 SLCO5A1 SLIT1 SLIT3 SLITRK6 SMARCA2 SMARCA4 SMCHD1
SMIM2 SNAP29 SPACA1 SPATC1 SPDL1 SPESP1 SPG21 SRRM2 ST18 STAM2 STARD8 STIL STK17A SUCNR1 SULT1A2 SUZ12 SVOPL SYF2 SYNPO SYTL4 SZT2 TAAR2 TAC4 TAF1C TAFA3
TBC1D22B TBC1D8B TCEANC TCEANC2 TCHH TEX14 TG THBS2 THSD7A TIGD3 TIMCC TIPARP TLE3 TM4SF18 TMCO5A TMEFF1 TMEM178A TP53 TPO TRABD TRAIP TRAK1 TRAPPC3L TRAPPC8 TRIM24
TRIM49C TRPM2 TRPM6 TRRAP TSC2 TSPAN14 TSPAN19 TTC36 TTI1 TTLL1 TTN TTPAL TUBA1C TUBGCP5 TXLNB TXNRD2 TYW3 UBE3C UBN2 USH2A USP32 USP6NL UTRN VIT VPS13A
VPS13B VPS33B VWA3B VWDE WASF2 WDR46 WDR91 WFDC12 WLS WRN XIRP2 XPNPEP1 XYLT1 ZBTB17 ZBTB41 ZCRB1 ZHX3 ZNF106 ZNF16 ZNF175 ZNF19 ZNF208 ZNF217 ZNF229 ZNF25
ZNF287 ZNF479 ZNF487 ZNF500 ZNF534 ZNF609 ZNF687 ZNF710 ZNF75D ZNF781 ZNG1A
